Set: ER to Golgi transport vesicle membrane (GO:0012507)
Species: Caenorhabditis elegans
Database: WormEnrichr library GO Cellular Component AutoRIF
Set type: genes linked to the term through PubMed papers that mention both

Genes (11):
algn-8, apy-1, dma-1, exoc-8, hpo-30, mig-23, ntp-1, rab-10, sec-8, uda-1, unc-16
